Primary visual area, layer 4
Mus musculus, Enrichr library Allen Brain Atlas

Set type: genes expressed above or below the brain average in a brain structure
Resource: http://www.brain-map.org/

Up-regulated or higher (301):
6430548M08Rik, Abcb6, Abhd14a, Abl1, Abraxas1, Acbd6, Acsm5, Adam20, Adamts9, Adrb1, Afap1l1, Aggf1, Akirin1, Amigo3, Ammecr1l, Ang, Anxa11, Ap4s1, Arfgap3, Arhgap32, Arhgef7, Arl4d, Atg4c, Atoh8, Atrip,
Atxn1, Baz1a, Bdnf, Bhlhe40, Blvrb, Boll, C10ORF71, C17ORF53, C17ORF59, C3ORF70, C9ORF171, Ca4, Ca5a, Cand2, Ccdc117, Ccdc86, Ccdc92, Ccl20, Ccn1, Cd34, Cdh12, Cdkn1a, Cebpd, Cfi, Chchd5,
Chmp4c, Chodl, Cilk1, Cldn9, CLEC18B, Clec4f, Cntn3, Coch, Cog4, Crnkl1, Crybb1, Csf3r, Csgalnact1, Csrnp3, Cuedc1, Cux2, Cyb5r2, Cyth2, Cyyr1, Dact2, Ddx19a, Dennd5b, Dhh, Hrh2, Dio2,
Dlg1, Dll4, Dnai2, Dnlz, Dtwd1, Dusp14, Dusp3, Dusp6, Dvl2, Egln1, Egr2, Elovl4, Erf, Fadd, Fbxo41, Fgf1, Fgf8, Fibin, Fmr1, Fos, Foxo3, Frmd6, Gale, Galnt7, Gdf7,
Gipc1, Gnpnat1, Gpa33, Gpam, Gpr132, Gsc2, H2az2, Hdac7, Hddc3, Hdhd5, Heatr3, Hic1, Hkdc1, Hmgcr, Hmx2, Hoxc12, Hoxd12, Hrh1, Hs6st3, Hspb3, Htra2, Ifitm5, Il1f10, Il36a, Ing2,
Insm2, Irs2, Irx6, Itga4, Itga8, Iyd, Jdp2, Jsrp1, Kcnh5, Kcnq5, KIAA1244, KIAA1549L, Klf2, Klf4, Klf5, Lasp1, Ldaf1, Loxl3, Mad2l2, Mall, Map3k11, Mapk10, Mapk4, Mast3, Mertk,
Mfsd2a, Mical2, Mmgt1, Mphosph6, Mpig6b, Mras, Mrpl55, Mtpn, Mybl1, Myl4, Myrip, Nadk, Nectin3, Nfix, Nherf4, Nlk, Nmd3, Npffr2, Npnt, Nptx2, Nqo1, Nr4a1, Nr4a3, Nrarp, Nrtn,
Nudt17, Opn1sw, Or13a1, Or14j1, Or1b1, Or4k2, Or52b4, Or52i2, Or6a2, OR8H1, Osbpl10, Osbpl11, Pabpn1l, Pak5, Pak6, Pcdh7, Pcdhb4, Pcsk1, Pde8b, Pdp1, Pdzrn3, Per1, Per2, Pigh, Pim3,
Pitx3, Pknox2, Plekha4, Polr3gl, Polr3h, Ppm1l, Ppp1r3b, Prag1, Prcp, Prkx, Prrg3, Psmc3, Psmg3, Ptgfrn, Ptgs2, Ptn, Ptpn5, R3hdm1, Rab11fip4, Raph1, Rbfa, Rbm22, Rbm6, Rbsn, Rfc5,
Rfx4, Rgl3, Rhobtb2, Rnaseh1, Rnf214, Rorb, Rp9, Rpp25, Rxrg, Safb, Satb1, Scarf1, Sdf2l1, Sema3g, Septin1, Septin8, Sgsm1, Sh3bp5l, Sinhcaf, Sirt6, Slamf6, Slc14a2, Slc25a43, Slc27a3, Slc6a16,
Slc9a5, Slc9a9, Smpd1, Smtnl2, Sox18, Spag5, Spag6, Spats2l, Spire1, Stard8, Stk35, Stub1, Sumo2, Susd4, Syn1, Sytl2, Tas1r1, Tbc1d1, Tbc1d30, Tesmin, Tfrc, Thbs4, Timm8b, Tmem86a, Tmod4,
Tnfrsf11a, Tnfrsf19, Tnrc18, Trak2, Trib1, Trpv2, Tshb, Txlnb, Ubtd2, Usp49, Vgll4, Vmp1, Wnt10a, Wnt9a, Xab2, Xrcc1, Ykt6, Yy1, Zbed3, Zbtb45, Zfp281, Zfp428, Zfp598, Zfp655, ZNF606,
ZNF780A

Down-regulated or lower (300):
Tapbp, Sigirr, Evi2a, Myc, Slc38a1, Tmem63a, Epm2aip1, Mmp15, Kctd9, Tfpi, Shisal1, Mog, Mrpl19, Higd1a, Samhd1, Abcg2, Pik3r3, Isoc1, Vasp, Pou2af3, Arrdc1, Tcea3, Axin1, Dis3l, Gmps,
Plekhh1, Fbxl4, Csf1, Pak2, Msto1, Enkur, Slc6a19, Scand1, Prr5l, Pld2, SERPINB1, C1ql2, Rnaseh2a, Inpp4b, TAS2R16, Fstl1, Sgcg, Nts, Actr5, Tlr7, Use1, Aamp, Mia2, Get1, H1f8,
Ppp1r27, Col9a1, Ublcp1, Cnih2, Mepce, Slc17a6, Th, Htr2c, Chd7, Top3a, Ephb1, Sfrp2, Hopx, Mlf1, Ift52, Rfk, Tcta, Plk3, Flt1, Elmo3, Gfap, Slc5a3, Tmem205, Polr2b, Gfra1,
Rftn1, Ahcyl2, Comtd1, Lhfpl3, Slc16a4, Abcc2, Snx22, Stambpl1, Cyp1b1, Cacng5, Fads1, Col11a1, Ostc, Cachd1, Pcbp3, Nodal, Slc8a3, Exosc3, Ythdf2, Stab1, Zng1, Gsto1, Ube2q2, Styxl1, Plac8,
Casp2, Rasgrp3, Dbi, Fabp5, Pik3ip1, Pgm1, Gkap1, Gpx2, Cyb561d2, Tanc1, Bcl2l12, Ache, Cyp2e1, Cdk18, Qdpr, Zmpste24, Slc39a12, Jkamp, Rbm4, Mycbpap, Dtd1, S100pbp, Nbas, Gpr137, Adcyap1r1,
Bzw1, Ldlr, Cd247, Ethe1, Bcs1l, Mospd1, Ret, Akr1d1, Txnip, Abhd4, Ap4m1, Fgfr1, Igdcc4, Fzd8, Igf2, Pbx3, Anln, Etnk1, Cd320, Adgrg1, Zbtb20, Fbxl21, Coq7, Prr18, Slc6a9,
Mtss1, Atox1, Crat, Lgals8, Ppp4c, Tubb4a, Mag, Fah, Dnajb4, Selenop, Tgds, Samd14, Pcbd1, Polr3e, Tyk2, Carhsp1, Rala, Cntn2, Vat1l, Gsta3, Dlk1, Slc22a12, Gprc5b, Klhl24, Ptpn13,
Hcn3, Pde3a, Tmem106c, Tmem176a, Dpysl3, Hcrtr1, Chst2, Igfbp3, Ascc2, Slc33a1, Rec8, C4ORF51, Adora3, Rpl18a, Zbtb7c, Pacs2, Hmga1, Fastkd2, Mecp2, Wnt6, Wdr55, Zfp30, Usp54, Eml6, Pacrgl,
Npc1, NAT6, Cldn10, Zfand2a, Reps1, Txnrd3, Lrrc49, Rnf128, Rab39a, Aldh16a1, Scpep1, Dcaf10, Fig4, C9ORF85, Top1mt, Thsd1, Prdx1, Cd74, Sms, Cbx5, Pla2g4c, Tppp3, Trpm2, MZT2A, Tbxas1,
St8sia1, Copa, Glo1, Enpp4, Tspan4, Abcc12, Ncam1, Hook3, Eno4, Srprb, Vps4b, Aarsd1, Espl1, Hs6st2, Dennd1b, Lrsam1, Entpd2, Arl2, Timcc, Nit2, Cmtm5, Sbno2, Cimap1d, Clca2, P4ha2,
Iqcf1, Elof1, Sdc4, Akap8, Cr1l, Itpk1, Pdgfrl, Slc35a3, Grb10, Aqp4, Isyna1, Tmprss11a, Raf1, Me1, Aif1l, Aldh1l1, S100a16, Adam28, Pnpla6, S100b, Sema6a, Ech1, Abhd3, Mylk, Dctd,
Apool, Pcsk6, Klkb1, Gng11, Sgpp1, Il17rb, Mpnd, Gp1ba, Hpf1, Letmd1, Ca2, Acy3, Dnai7, Ndrg1, Pkia, Hck, Dck, Wscd1, Fa2h, Tmem186, Rpp21, Limk2, Insl5, Asb15, Sertad4
